# pulmonary myocardium development

Organism: Mus musculus
Source: Gene Ontology annotations
Aspect: biological process
Evidence codes: IEP expression pattern; IMP mutant phenotype

The progression of the pulmonary myocardium over time, from its initial formation to the mature structure. The pulmonary myocardium is the myocardial tissue present in the pulmonary vein.

Genes annotated directly (3):
- Nkx2-5 (NK2 homeobox 5): acts upstream of or within, IMP (results in development of venous system) PMID:17823370
- Pitx2 (paired-like homeodomain transcription factor 2): acts upstream of or within, IMP (results in development of venous system) PMID:17823370
- Sema3c (sema domain, immunoglobulin domain (Ig), short basic domain, secreted, (semaphorin) 3C): involved in, IEP PMID:19666519

Identifier: GO:0003350
Parent terms: is a striated muscle tissue development; part of venous blood vessel development
